Organism: Homo sapiens
Source: Enrichr library DisGeNET
Set type: genes associated with a disease
Resource: https://www.disgenet.org

Genes (18):
APC, C20orf181, CPB2, F2, F5, GSTM1, GSTM2, IL1B, KNG1, PC, PDE5A, PLG, PRH1, SERPINC1, SERPINE1, SP110, TPMT, WDTC1

Set: Venoocclusive disease
